Transcription factor: RFX5 (regulatory factor X5)
Species: Homo sapiens
Database: ChEA3 tissue library, all tissues
Content: genes co-expressed with the factor in samples of this tissue

Co-expressed genes (300):
VDAC2P2 RP11-452J6.2 TRGV3 DENND4B DIAPH1 NUP210 RP11-247I13.6 CLEC2D CSK MTA2 TYK2 CNTRL HMCES APH1A LY75 PAX5 FCRLA CD19 HLA-DRB1 TRAV26-2 LAT2 HNRNPL EDC4 MAP4K1 CARD11
TRBV6-3 BCL2 HDAC1 ADAR SASH3 MYO1G LMNB1 AP1B1 DOCK2 DHX38 CMTR1 PTPN6 NOP9 SNRNP200 MCTP2 RFTN1 CD74 CREBZF ENTR1 ERG IRF4 PPP6R1 TRBV6-2 MCM2 HLA-DOA
PTK2B CLASRP CARMIL2 GCN1 REPIN1 HDGF TCF3 GRK2 BLTP2 FNBP1 HLA-DMA EEF2 BLK LCP1 RPL29 NSUN2 U2AF2 NCKAP1L CD22 EEF1G SMARCD2 USP19 SEPTIN9 HNRNPUL1 IRF5
RCC2 GCSAM HLA-DQB1 UPF1 CD79A RPL12 EIF4B IRAG2 CYTH1 HNRNPK SRSF1 HCLS1 EIF3B NRROS TELO2 HLA-DPB1 STAT6 PRPF19 FCER2 CIITA WDFY4 PIP5K1A KLF13 NLRC5 ILF3
MOGS KDM5C UBTF SMG5 GCDH DDX54 BTAF1 SRRT ATP13A1 NOP14 EIF4G1 RPS2P5 ANAPC2 HTT SYK HLA-DMB MAZ STK26 JADE2 SLC38A1 SZRD1 RAVER1 MKNK2 INCENP BMF
KHNYN TAP1 P2RX5 LAP3 PTBP1 GRK6 TNFRSF8 EIF3D LBR ICOSLG LGALS9 ATP2A3 CNOT1 CHTF8 INTS14 WDR53 HLA-DRA SMAD1 TRAF3 TRGV4 PPP1R9B DHX37 CD79B ANKRD33B BTK
PARVG HMGXB3 TRAPPC10 PES1 IKZF2 RAB35 ATXN2L PARP1 KLRC2 SENP3 ZKSCAN4 STAT1 PPP1R16B ACIN1 MYO9B RPS6KA1 ST6GAL1 RPL4 PRMT2IP EIF4H PRRC2A NCAPD2 UBE2J1 EEF1D TKT
KHSRP SMARCD1 PRCC E2F1 CORO1A CPSF7 PIK3R6 VCP DUSP22 KDM2A ARHGEF2 DHX9 RAPGEF1 FAM53B NUP205 SH3BP1 IL21R RPL10A IKZF1 DCAF15 SF1 ARHGAP30 TEPSIN SYMPK CCAR2
TAF15 CHD3 ACTR2 PPAN-P2RY11 KIR2DS4 MX1 ANAPC1 RCSD1 INPPL1 CSNK1G2 GALM TRIM25 PRPF8 ERAP1 DDB1 XXBAC-BPG246D15.9 CHD4 HLA-DOB KCNA3 HLA-DRB5 TMC6 CAD DDX23 ARHGAP4 TOPBP1
DNM2 HLA-DRB3 RCC1 NONO HLA-DPA1 SLC25A6 NEURL4 MACROH2A1 MOV10 SUPT6H TRRAP RPL7A NOP53 KLRC3 PPAN PBX2 TREX1 EEF1A1 POLD1 MBD2 ZDHHC20 RUNX3 TATDN2 UBP1 SYNGR2
CD48 MYBBP1A NFKB2 BTN3A3 NOP2 NUP153 SEPTIN6 WDR6 LRPPRC XBP1 MBD1 BRD2 SF3B1 TRAV26-1 ISY1-RAB43 WDR81 TMC8 STAT3 TRAF7 ANXA6 MCM3AP MAP3K3 LAPTM5 MS4A1 KDM2B
GLYR1 SMARCB1 GAK GTF2I GANAB SRRM2 PRPF6 FBRS PRMT1 MCM5 PLEKHA2 TRIM28 UBA7 CD53 MCM4 PFKL RPL23AP42 RP11-488L18.4 AK2 PYCR2 ASXL1 RPL8 FUS PHB2 PI4KB
